# PMC7566571-supp 075176.120 Supplemental Tables.xlsx-Supplemental Table S9-Down In OE HAC And Up In KO Mice 1

Organism: Homo sapiens
Source: Enrichr library Rummagene signatures
Set type: gene sets mined from supplementary tables of open-access papers
Resource: https://rummagene.com/

Labelled up (100):
- PHC2 (polyhomeotic homolog 2)
- AK3 (adenylate kinase 3)
- WDR36 (WD repeat domain 36)
- MKRN1 (makorin ring finger protein 1)
- NUMB (NUMB endocytic adaptor protein)
- IGF2BP2 (insulin like growth factor 2 mRNA binding protein 2)
- PTGS2 (prostaglandin-endoperoxide synthase 2)
- ARHGEF7 (Rho guanine nucleotide exchange factor 7)
- CXCL16 (C-X-C motif chemokine ligand 16)
- IRAK3 (interleukin 1 receptor associated kinase 3)
- USP4 (ubiquitin specific peptidase 4)
- RIN2 (Ras and Rab interactor 2)
- BCL6 (BCL6 transcription repressor)
- DENR (density regulated re-initiation and release factor)
- PARP12 (poly(ADP-ribose) polymerase family member 12)
- STC2 (stanniocalcin 2)
- TGIF1 (TGFB induced factor homeobox 1)
- SOD2 (superoxide dismutase 2)
- BTG1 (BTG anti-proliferation factor 1)
- G0S2 (G0/G1 switch 2)
- LBP (lipopolysaccharide binding protein)
- KLHL24 (kelch like family member 24)
- NOS2 (nitric oxide synthase 2)
- MOB1A (MOB kinase activator 1A)
- SLC61A1 (solute carrier family 61 member 1)
- MICU1 (mitochondrial calcium uptake 1)
- ST3GAL1 (ST3 beta-galactoside alpha-2,3-sialyltransferase 1)
- IER3 (immediate early response 3)
- JAG1 (jagged canonical Notch ligand 1)
- PAK2 (p21 (RAC1) activated kinase 2)
- DUSP10 (dual specificity phosphatase 10)
- AKAP11 (A-kinase anchoring protein 11)
- PUM1 (pumilio RNA binding family member 1)
- ARHGAP21 (Rho GTPase activating protein 21)
- SMOX (spermine oxidase)
- CPNE1 (copine 1)
- MMP13 (matrix metallopeptidase 13)
- ST6GAL1 (ST6 beta-galactoside alpha-2,6-sialyltransferase 1)
- AGRN (agrin)
- TMEM63B (transmembrane protein 63B)
- CHMP4BP1 (charged multivesicular body protein 4B pseudogene 1)
- WIPI2 (WD repeat domain, phosphoinositide interacting 2)
- MLLT6 (MLLT6, PHD finger containing)
- SHROOM4 (shroom family member 4)
- PEX5 (peroxisomal biogenesis factor 5)
- IFI35 (interferon induced protein 35)
- RAB8B (RAB8B, member RAS oncogene family)
- AKNA (AT-hook transcription factor)
- BMPR2 (bone morphogenetic protein receptor type 2)
- ARSA (arylsulfatase A)
- RIOK3 (RIO kinase 3)
- WDR5 (WD repeat domain 5)
- TSPAN5 (tetraspanin 5)
- CYP26B1 (cytochrome P450 family 26 subfamily B member 1)
- RNASE4 (ribonuclease A family member 4)
- ANKIB1 (ankyrin repeat and IBR domain containing 1)
- RHOU (ras homolog family member U)
- HK1 (hexokinase 1)
- RGS16 (regulator of G protein signaling 16)
- TOLLIP (toll interacting protein)
- ETS1 (ETS proto-oncogene 1, transcription factor)
- SMAP2 (small ArfGAP2)
- WBP1L (WW domain binding protein 1 like)
- CLTA (clathrin light chain A)
- WDR12 (WD repeat domain 12)
- RNF213 (ring finger protein 213)
- RAB22A (RAB22A, member RAS oncogene family)
- CYFIP2 (cytoplasmic FMR1 interacting protein 2)
- DDIT4L (DNA damage inducible transcript 4 like)
- YBX3 (Y-box binding protein 3)
- PTPRE (protein tyrosine phosphatase receptor type E)
- NFKB1 (nuclear factor kappa B subunit 1)
- HIVEP1 (HIVEP zinc finger 1)
- TMEM100 (transmembrane protein 100)
- PDE4B (phosphodiesterase 4B)
- IRAK2 (interleukin 1 receptor associated kinase 2)
- DHX37 (DEAH-box helicase 37)
- ARHGEF2 (Rho/Rac guanine nucleotide exchange factor 2)
- AP2S1 (adaptor related protein complex 2 subunit sigma 1)
- DPYSL3 (dihydropyrimidinase like 3)
- SERTAD2 (SERTA domain containing 2)
- PDPN (podoplanin)
- MKRN4P (makorin ring finger protein 4, pseudogene)
- PSMA6 (proteasome 20S subunit alpha 6)
- ARMC5 (armadillo repeat containing 5)
- TNIP1 (TNFAIP3 interacting protein 1)
- STAT5A (signal transducer and activator of transcription 5A)
- PPFIBP1 (PPFIB scaffold protein 1)
- ZZZ3 (zinc finger ZZ-type containing 3)
- PMP22 (peripheral myelin protein 22)
- TNFRSF1B (TNF receptor superfamily member 1B)
- SLU7 (spliceosome associated SLU7)
- ARMC1 (armadillo repeat containing 1)
- CHMP4B (charged multivesicular body protein 4B)
- PLEKHB2 (pleckstrin homology domain containing B2)
- ANKRD28 (ankyrin repeat domain 28)
- GLIS3 (GLIS family zinc finger 3)
- ETV6 (ETS variant transcription factor 6)
- XPO5 (exportin 5)
- CDKN1A (cyclin dependent kinase inhibitor 1A)

Study: PMC7566571
